sexual reproduction (GO:0019953)
Homo sapiens, miEAA, GO Annotations indirect mature

microRNAs (95):
hsa-let-7a-5p hsa-let-7c-5p hsa-let-7e-5p hsa-miR-103b hsa-miR-106a-5p hsa-miR-106b-5p hsa-miR-1178-3p hsa-miR-1181 hsa-miR-1234-3p hsa-miR-124-3p hsa-miR-124-5p hsa-miR-125a-5p hsa-miR-125b-5p hsa-miR-1288-5p hsa-miR-130b-3p hsa-miR-138-2-3p hsa-miR-148a-3p hsa-miR-155-5p hsa-miR-16-5p hsa-miR-17-5p hsa-miR-181a-5p hsa-miR-200a-3p hsa-miR-200c-3p hsa-miR-208a-3p hsa-miR-208b-3p
hsa-miR-20a-5p hsa-miR-20b-5p hsa-miR-21-3p hsa-miR-21-5p hsa-miR-223-3p hsa-miR-23a-3p hsa-miR-29b-1-5p hsa-miR-29b-3p hsa-miR-3199 hsa-miR-323a-3p hsa-miR-335-5p hsa-miR-337-3p hsa-miR-340-5p hsa-miR-3614-3p hsa-miR-3658 hsa-miR-365a-5p hsa-miR-365b-5p hsa-miR-371b-3p hsa-miR-375-3p hsa-miR-410-5p hsa-miR-4270 hsa-miR-4284 hsa-miR-4438 hsa-miR-4441 hsa-miR-4516
hsa-miR-4684-5p hsa-miR-4685-5p hsa-miR-4705 hsa-miR-4720-3p hsa-miR-4768-5p hsa-miR-4778-3p hsa-miR-4804-3p hsa-miR-499a-5p hsa-miR-500b-3p hsa-miR-519a-3p hsa-miR-519d-3p hsa-miR-520c-3p hsa-miR-544a hsa-miR-548n hsa-miR-5581-3p hsa-miR-5681a hsa-miR-618 hsa-miR-6511a-3p hsa-miR-6511b-3p hsa-miR-6754-5p hsa-miR-6760-5p hsa-miR-6762-3p hsa-miR-6789-3p hsa-miR-6807-5p hsa-miR-6809-3p
hsa-miR-6833-3p hsa-miR-6837-5p hsa-miR-6845-3p hsa-miR-6871-3p hsa-miR-6872-3p hsa-miR-6875-3p hsa-miR-6878-5p hsa-miR-7-5p hsa-miR-7110-3p hsa-miR-7113-5p hsa-miR-7151-3p hsa-miR-7158-5p hsa-miR-7856-5p hsa-miR-8052 hsa-miR-874-3p hsa-miR-877-3p hsa-miR-877-5p hsa-miR-922 hsa-miR-92a-3p hsa-miR-93-5p
